Set: Appendiceal Neoplasms
Species: Homo sapiens
Database: Harmonizome dataset HuGE Navigator Gene-Phenotype Associations
Set type: phenotype
Association: gene-phenotype associations by automated GWAS curation
Measurement: genetic association by text-mining

Genes (13):
AKT1, APC, BRAF, GNAS, IDH1, JAK3, KRAS, MET, PIK3CA, RB1, SMAD4, STK11, TP53
